Organism: Macaca mulatta
Source: Gene Ontology annotations
Aspect: molecular function
Evidence codes: IBA biological aspect of ancestor; IEA electronic annotation; ISS sequence or structural similarity

Genes annotated directly (3):
- CDS1 (CDP-diacylglycerol synthase 1): enables, IEA; ISS; IBA
- CDS2 (CDP-diacylglycerol synthase 2): enables, IBA; IEA
- TAMM41 (TAM41 mitochondrial translocator assembly and maintenance homolog): enables, IEA; IBA

GO term: phosphatidate cytidylyltransferase activity
Catalysis of the reaction: CTP + phosphatidate = diphosphate + CDP-diacylglycerol.
Identifier: GO:0004605
Synonyms: CDP-diacylglycerol synthase activity; CDP-diglyceride diphosphorylase activity; CDP-diglyceride pyrophosphorylase activity; CDP-diglyceride synthase activity
Parent terms: is a cytidylyltransferase activity
